# THIAMYLAL SODIUM

Organism: Homo sapiens
Source: Harmonizome dataset DGIdb Drug Targets 2026
Set type: drug
Association: protein-drug associations by data aggregation and curation
Measurement: association by data aggregation

Genes (17):
GABRQ, GABRG1, GABRE, GABRD, GABRB3, GABRB1, GABRG2, GABRP, GABRB2, GABRG3, GABRA4, GABRA6, GABRA3, GABRA2, GABRA5, GABRA1, CYP3A4

Link: https://dgidb.org/results?searchType=drug&searchTerms=THIAMYLAL SODIUM
